rhabdoid cancer
Homo sapiens, Alliance of Genome Resources disease annotations

A childhood kidney neoplasm that is located in the kidney, liver, muscle, heart, lung, soft tissues, skin and central nervous system.

Identifier: DOID:3672
Synonyms: malignant rhabdoid tumour; rhabdoid sarcoma; rhabdoid tumor; rhabdoid tumors
Parent terms: is a childhood kidney cancer; is a Complex and Mixed Neoplasms
Child terms with annotated genes: atypical teratoid rhabdoid tumor (2)
Evidence codes: IAGP association of genotype and phenotype; IEA electronic annotation; IEP expression pattern

Associated genes (2):
- MYC (MYC proto-oncogene, bHLH transcription factor): marker, IEP PMID:20212451
- SMARCB1 (SWI/SNF related BAF chromatin remodeling complex subunit B1): implicated, IAGP PMID:9671307 | implicated via orthology, IEA based on Snr1 (Dme) | marker, IEP PMID:16528370

Further genes annotated to more specific terms (1):
- GPC3 (glypican 3)
